# HCC2279 LUNG

Organism: Homo sapiens
Source: Enrichr library Cancer Cell Line Encyclopedia
Set type: genes highly expressed in a cancer cell line relative to other lines
Resource: https://portals.broadinstitute.org/ccle/home

Genes (86):
FBXO32, ADGRF5, ZNF229, SLC28A3, CMKLR2, ART4, COMMD5, ZFP41, LINC02145, CLPTM1L, CYP39A1, TRAF1, APBA3, MSH4, BCL10, SHISA3, CCDC127, JCAD, CCT5, ANKRD1, MMRN2, LHCGR, LINC00619, CLIC2, AP3D1,
LY6S-AS1, GLDN, PLXNA1, CATSPER1, ANKRD29, FOXL2, C1QTNF12, PCDH7, C12orf60, ISM1, ABHD8, BRD9, C16orf89, SPTLC3, ZNF707, FAM133A, EVC, PGF, STK11, SFTA3, C1orf52, CST4, CCL26, LAMA3, CEMIP,
CSF1, PLA2G4C, EXOC3, GNA12, SLC25A18, KCTD5, GPR83, SNX8, FBXL18, PDE6B, MRPL36, ATP6V0D2, GUCY1A2, ZNF576, HSF1, C8orf33, RRAD, APOL3, CCT6A, RASL11A, FAM53A, MAF1, CST2, CST1, ICE1,
NXPH2, ARHGEF18, SLC35E1, RAB11FIP3, RHPN1-AS1, PHF14, FZR1, UBE2K, KIF25, PDE5A, PIP5K1C
